Tamias striatus: curated Gene Ontology annotations
Source: UniProt-GOA
Evidence codes: ISS sequence or structural similarity

membrane (cellular component, GO:0016020)
- GNB5 (Guanine nucleotide-binding protein subunit beta-5): located in, ISS

G-protein gamma-subunit binding (molecular function, GO:0031682)
- GNB5: enables, ISS

protein-folding chaperone binding (molecular function, GO:0051087)
- GNB5: enables, ISS

G protein-coupled dopamine receptor signaling pathway (biological process, GO:0007212)
- GNB5: involved in, ISS
